GO term: nitric oxide transport
Species: Macaca mulatta
Database: Gene Ontology annotations
Description: The directed movement of nitric oxide, nitrogen monoxide, into, out of or within a cell, or between cells, by means of some agent such as a transporter or pore.
Identifier: GO:0030185
Parent terms: is a nitrogen compound transport
Aspect: biological process
Evidence codes: IEA electronic annotation

Genes annotated directly (1):
- EDN1 (endothelin 1): involved in, IEA
